Organism: Rattus norvegicus
Source: miEAA, GO Annotations indirect mature

microRNAs (2):
- rno-miR-7a-5p
- rno-miR-7b

microRNA set: response to aldosterone (GO:1904044)
